cardiac muscle cell action potential (GO:0086001)
Danio rerio, FishEnrichr library GO Biological Process GeneRIF Predicted zscore

Set type: genes predicted for the term from their co-expression with genes already linked to it

Genes (78):
- actc2 (actin, alpha, cardiac muscle 2)
- actn2b (actinin, alpha 2b)
- alcama (activated leukocyte cell adhesion molecule a)
- aqp8a.1 (aquaporin 8a, tandem duplicate 1)
- avpr1aa (arginine vasopressin receptor 1Aa)
- bmp10 (bone morphogenetic protein 10)
- cap2 (cyclase associated actin cytoskeleton regulatory protein 2)
- cav1 (caveolin 1)
- cav3 (caveolin 3)
- cdh2 (cadherin 2, type 1, N-cadherin (neuronal))
- cdh5 (cadherin 5)
- dlst (dihydrolipoamide S-succinyltransferase)
- dtnba (dystrobrevin, beta a)
- dusp6 (dual specificity phosphatase 6)
- eng (endoglin)
- fgf3 (fibroblast growth factor 3)
- gapdh (glyceraldehyde-3-phosphate dehydrogenase)
- gas6 (growth arrest specific 6)
- gata4 (GATA binding protein 4)
- gata5 (GATA binding protein 5)
- gata6 (GATA binding protein 6)
- ghrb (growth hormone receptor b)
- gna12a (G protein subunit alpha 12a)
- heg1 (heart development protein with EGF like domains 1)
- hsp90aa1.1 (heat shock protein 90 alpha family class A member 1, tandem duplicate 1)
- hspb11 (heat shock protein, alpha-crystallin-related, b11)
- hspb7 (heat shock protein family B (small) member 7)
- il6st (interleukin 6 cytokine family signal transduce)
- itga5 (integrin subunit alpha 5)
- jam3b (junctional adhesion molecule 3b)
- kank3 (KN motif and ankyrin repeat domains 3)
- kcnh6a (potassium voltage-gated channel subfamily H member 6a)
- ldb3a (LIM domain binding 3a)
- lrrc39 (leucine rich repeat containing 39)
- macf1a (microtubule actin crosslinking factor 1a)
- mcamb (melanoma cell adhesion molecule b)
- mef2ca (myocyte enhancer factor 2ca)
- mical2a (microtubule associated monooxygenase, calponin and LIM domain containing 2a)
- mical2b (microtubule associated monooxygenase, calponin and LIM domain containing 2b)
- msrb3 (methionine sulfoxide reductase B3)
- mustn1b (musculoskeletal, embryonic nuclear protein 1b)
- myh10 (myosin, heavy chain 10, non-muscle)
- myo18aa (myosin XVIIIAa)
- myo18ab (myosin XVIIIA b)
- myo1cb (myosin Ic, paralog b)
- myo1ea (myosin IEa)
- nkx2-5 (NK2 homeobox 5)
- notch1b (notch receptor 1b)
- nppa (natriuretic peptide A)
- nppb (natriuretic peptide B)
- pgk1 (phosphoglycerate kinase 1)
- plekha7a (pleckstrin homology domain containing A7a)
- popdc1 (popeye domain cAMP effector 1)
- popdc2 (popeye domain cAMP effector 2)
- ppp2r3a (protein phosphatase 2, regulatory subunit B'', alpha)
- pth4 (parathyroid hormone 4)
- rbm24a (RNA binding motif protein 24a)
- rnf207b (ring finger protein 207b)
- rock2a (rho-associated, coiled-coil containing protein kinase 2a)
- sgca (sarcoglycan, alpha)
- slc18a2 (solute carrier family 18 member 2)
- smyd1b (SET and MYND domain containing 1b)
- tbx20 (T-box transcription factor 20)
- tbx5a (T-box transcription factor 5a)
- tgfb2 (transforming growth factor, beta 2)
- tgfb3 (transforming growth factor, beta 3)
- tmem88a (transmembrane protein 88 a)
- tnnt2a (troponin T type 2a (cardiac))
- tpm4a (tropomyosin 4a)
- trim63a (tripartite motif containing 63a)
- trpv4 (transient receptor potential cation channel, subfamily V, member 4)
- unc45b (unc-45 myosin chaperone B)
- uqcrb (ubiquinol-cytochrome c reductase binding protein)
- vclb (vinculin b)
- vdac2 (voltage-dependent anion channel 2)
- wnt2bb (wingless-type MMTV integration site family, member 2Bb)
- wwtr1 (WW domain containing transcription regulator 1)
- zeb1b (zinc finger E-box binding homeobox 1b)
